Pathway: primary bile acid biosynthetic pathway
Species: Rattus norvegicus
Database: Rat Genome Database Pathway Ontology annotations
Description: Primary bile acids, cholic and  chenodeoxycholic acids, are derived from cholesterol in the liver. Upon conjugation with glycine or taurine they can be secreted into the intestine.
Identifier: PW:0001060
Parent terms: is a bile acid biosynthetic pathway
Evidence codes: IEA electronic annotation

Genes annotated directly: IEA from KEGG (15):
Cyp8b1, Cyp7a1, Hsd3b7, Hsd17b4, Amacr, Slc27a5, Ch25h, Baat, Cyp7b1, Cyp46a1, Cyp39a1, Scp2, Acox2, Akr1d1, Cyp27a1
